Organism: Mus musculus
Source: Alliance of Genome Resources disease annotations
Evidence codes: IEA electronic annotation; TAS traceable author statement

Associated genes (2):
- Myoc (myocilin): implicated via orthology, IEA based on MYOC (Hsa)
- Pax6 (paired box 6): implicated, TAS (Pax6<tm2Pgr>) PMID:20538882

Disease: juvenile glaucoma
A primary open angle glaucoma early age of onset, rapidly progressive with more severely elevated and fluctuating intraocular pressures.
Identifier: DOID:1068
Synonyms: Glaucoma 1, Open Angle, A; glaucoma of childhood; GLC1A; MYOC-RELATED CONDITION
Parent terms: is a autosomal dominant disease; is a primary open angle glaucoma
